Organism: Homo sapiens
Source: Harmonizome dataset GO Biological Process Annotations 2015
Set type: biological process

Genes (16):
CACNA1B CALCA COMT CRH DBH EDNRB GCH1 GJA4 NMUR2 PRKCG RELN RET SLC6A2 TAC1 TRPA1 UCN

Set: response to pain
Any process that results in a change in state or activity of a cell or an organism (in terms of movement, secretion, enzyme production, gene expression, etc.) as a result of a pain stimulus. Pain stimuli cause activation of nociceptors, peripheral receptors for pain, include receptors which are sensitive to painful mechanical stimuli, extreme heat or cold, and chemical stimuli. (Gene Ontology, GO_0048265)
Link: http://amigo.geneontology.org/amigo/term/GO:0048265
